Relations of Homo sapiens GAS7 in curated interaction databases, through Pathway Commons

GAS7 interacts with ABI1 (IntAct/BioGRID) [PMID 16055720]; ACTA1 (HPRD) [PMID 11795944]; ADAM10 (IntAct) [PMID 25036101]; ANAPC10 (HPRD) [PMID 16055720]; APBB1 (HPRD) [PMID 16055720]; APBB1IP (BioGRID) [PMID 16055720]; ARID1A (HPRD) [PMID 16055720]; ATXN1L (BioGRID) [PMID 16713569]; BECN1 (IntAct) [PMID 22081109]; BRD4 (BioGRID) [PMID 31753913]; CBFB (IntAct) [PMID 20195357]; CCT2 (HPRD) [PMID 16055720]; CCT4 (HPRD) [PMID 16055720]; CCT7 (HPRD) [PMID 16055720]; CDC37 (IntAct/BioGRID) [PMID 32296183]; CEP164 (HPRD) [PMID 16055720]; CREB3L2 (IntAct/BioGRID) [PMID 21988832]; CYFIP1 (IntAct/BioGRID) [PMID 16055720]; CYFIP2 (IntAct/BioGRID) [PMID 16055720]; DIAPH1 (IntAct/BioGRID) [PMID 16055720]; FMNL1 (IntAct/BioGRID) [PMID 16055720]; GAPDH (IntAct/BioGRID) [PMID 16055720]; HNRNPU (IntAct/BioGRID) [PMID 16055720, 26506240]; IFITM3 (HPRD) [PMID 16055720]; ITCH (HPRD) [PMID 16055720].
GAS7 interacts with KHDRBS1 (IntAct/BioGRID) [PMID 16055720, 26766589]; LSM4 (IntAct/BioGRID) [PMID 32296183]; MAPT (IntAct) [PMID 32812023]; MCRS1 (IntAct/BioGRID) [PMID 32296183]; MECOM (BioGRID) [PMID 23858473]; MYBPC2 (IntAct/BioGRID) [PMID 23414517]; NCKAP1 (IntAct/BioGRID) [PMID 16055720]; NCKAP1L (IntAct/BioGRID) [PMID 16055720]; NCKIPSD (IntAct/BioGRID) [PMID 28514442, 32296183, 33961781]; NEDD4 (HPRD) [PMID 16055720]; NTAQ1 (IntAct/BioGRID) [PMID 25416956, 27107012, 31515488, 32296183]; PACSIN1 (IntAct/BioGRID) [PMID 20936779]; PIN1 (HPRD) [PMID 16055720]; PKNOX1 (IntAct) [PMID 35914814]; PLEKHA5 (HPRD) [PMID 16055720]; PQBP1 (HPRD) [PMID 16055720]; PRMT1 (IntAct) [PMID 26766589]; PRPF40A (HPRD) [PMID 16055720]; RAPGEF3 (HPRD) [PMID 16055720]; RIGI (BioGRID) [PMID 32513696]; RPLP0 (IntAct/BioGRID) [PMID 16055720]; SF1 (BioGRID) [PMID 16055720]; SF3A1 (IntAct/BioGRID/HPRD) [PMID 16055720]; SF3A2 (HPRD) [PMID 16055720]; SF3B1 (HPRD) [PMID 16055720].
GAS7 interacts with SF3B3 (HPRD) [PMID 16055720]; SF3B4 (HPRD) [PMID 16055720]; SFPQ (IntAct/BioGRID) [PMID 16055720, 26766589]; SMARCC1 (HPRD) [PMID 16055720]; SMARCC2 (HPRD) [PMID 16055720]; SMARCE1 (HPRD) [PMID 16055720]; SMURF1 (HPRD) [PMID 16055720]; WAS (IntAct/BioGRID) [PMID 16055720, 26506240]; WASF2 (IntAct/BioGRID) [PMID 16055720]; WBP4 (HPRD) [PMID 16055720]; WWOX (HPRD) [PMID 16055720]; YIF1A (IntAct/BioGRID) [PMID 32296183].